Compound: 2,7-Bis[3-(piperazino)propionamido]anthraquinone
Species: Homo sapiens
Database: DSigDB
Evidence: ChEMBL activity

Targets (1):
- TERT (telomerase reverse transcriptase)
